Organism: Sus scrofa
Source: Gene Ontology annotations
Aspect: biological process
Evidence codes: IEA electronic annotation

Genes annotated directly (1):
- FOXB1 (forkhead box B1): involved in, IEA

GO term: mammillary body development
The progression of the mammillary body over time from its initial formation until its mature state. The mammillary body is a protrusion at the posterior end of the hypothalamus that contains hypothalamic nuclei.
Identifier: GO:0021767
Parent terms: is a animal gross anatomical part developmental process; part of diencephalon development; part of limbic system development
Child terms with annotated genes: mammillary axonal complex development (1)
